Organism: Mus musculus (genes given as human orthologs)
Source: Harmonizome dataset MPO Gene-Phenotype Associations
Set type: phenotype
Association: gene-phenotype associations from phenotyping studies of knockout mice
Measurement: association by various assays depending on phenotype

Genes (17):
CSNK2B, CTNNA1, DMBT1, EMG1, FEN1, GMNN, GNL3, INCENP, ITGB1, NELFB, POLR1B, POT1, POU5F1, RACGAP1, TADA3, THOC1, TRRAP

Set: absent inner cell mass
absence of the cells of the blastocyst that develop into the body of the embryo (Mammalian Phenotype Ontology, MP_0004964)
Link: http://www.informatics.jax.org/searches/Phat.cgi?id=MP:0004964
